# mitochondrial protein-transporting ATPase activity (GO:0008566)

Organism: Mus musculus
Source: miEAA, GO Annotations indirect mature

microRNAs (2):
- mmu-miR-3082-5p
- mmu-miR-665-3p
